Organism: Homo sapiens
Source: Enrichr library Rummagene signatures
Set type: gene sets mined from supplementary tables of open-access papers
Resource: https://rummagene.com/

Labelled up (571):
A4GALT, AANAT, ABCG2, ABLIM1, ACAT2, ACKR5, ACOT11, ACOT13, ACOX2, ACP2, ACTL6B, ACTL7A, ACTN3, ADAM20, ADAMTS12, ADAP1, ADARB1, ADCY1, ADI1, ADORA3, AGER, AIF1, AKAP13, AKAP5, ALG12,
ALMS1, ALPG, ALPI, ALPP, AMELX, AMELY, ANK1, ANKRD28, ANKRD6, ANTXR1, ANXA3, AP3D1, APBA2, APP, AQP4, AQP8, AREG, ARHGAP10, ARHGAP35, ARHGEF15, ARL4A, ARTN, ASPN, ATP10B, ATP1B2,
ATP2C1, ATP4B, ATP5ME, ATP6V0E1, B3GALNT1, B4GALT1, BACE1, BAD, BIK, BIN3, BLTP1, BMP1, BMP6, BTG3, C3AR1, CA6, CADM3, CASP6, CCDC169-SOHLH2, CCDC170, CCDC40, CCDC82, CCL21, CCNK, CCR3,
CD177, CD28, CD300A, CD33, CD40, CD6, CD84, CDC14A, CDH15, CDH19, CDH8, CDIP1, CDK14, CDK20, CDK6, CENPE, CENPU, CEP250, CFAP410, CFAP46, CFAP74, CHML, CHN2, CHRNA1, CHRNA5,
CHRNB3, CHST1, CILP, CISH, CKS2, CLCA2, CLDN14, CLDN15, CLIP2, CNGB1, CNR1, COL4A3, COMT, CORO2B, CPE, CPN2, CPNE6, CRCT1, CREB3L1, CRELD1, CRIM1, CRISP1, CSRP2, CTDSPL, CTRB1,
CTRB2, CUL7, CXCR5, CXCR6, CYP26A1, CYP2D6, CYP2D7, CYP4B1, CYP4F11, CYP4F12, CYP4F2, DBT, DCXR, DDR1, DGKB, DHCR24, DHX8, DIRAS2, DKK2, DLEC1, DLGAP1, DLX5, DMAC2L, DMC1, DNAI7,
DNAJC6, DNASE1L2, DNM3, DNPH1, DPP4, DTNA, DUSP8, ECD, EDN1, EEF2KMT, EFCAB14, EFEMP1, EGFL7, ELMO2, EPHA5, EPRS1, ERN2, ESR2, ETV1, FADS1, FADS2, FAM86B1, FAM86B2, FASN, FAXDC2,
FBXL14, FFAR2, FGF5, FGF6, FGFR1, FKBP15, FKBP1B, FKBP5, FLT3, FNDC8, FOSL2, FOXN3, FXYD1, FZD4, FZR1, GABRA5, GABRR2, GALR2, GGA2, GHRHR, GIPC2, GLDC, GLI3, GMPPA, GNG13,
GPER1, GPR137, GPR161, GPR17, GPR31, GPRC5A, GRIN2C, GRK1, GRM3, GSTM1, GSTM4, GSTM5, GSTZ1, GZMM, H1-4, H2AC25, H2AC4, H2AC8, H2BC13, H2BC5, HBEGF, HCFC1, HCN4, HDAC7, HDGFL3,
HES2, HHLA1, HLA-DOA, HOXB2, HPS1, HR, HTR7, HTRA1, ICAM1, ICMT, ICOSLG, IFNA1, IFNA10, IFNA13, IFNA14, IFNA16, IFNA17, IFNA2, IFNA21, IFNA4, IFNA5, IFNA6, IFNA7, IFNA8, IGFBP1,
IGFBP5, IGFBP7, IL11, IL1RN, IL6, INPP5B, INSL3, INTS15, INVS, IRGC, IRS2, IRS4, ITGA6, KANK1, KAT6B, KCND2, KCNIP2, KCNJ16, KCNMB2, KCNQ2, KIAA1614, KIF18A, KIF20A, KIF23, KLF9,
KLHL22, KLHL23, KNG1, L1CAM, LAD1, LAMA2, LCAT, LDLRAP1, LDOC1, LEFTY1, LHX2, LMAN2, LMNA, LMOD1, LOXL2, LPAR3, LPL, LRP12, LRP3, MAFB, MAGEB1, MAGEB2, MAGEB4, MANBA, MAP1LC3B,
MAP1LC3B2, MAPK8IP3, MAPKAPK3, MATN1, MBP, MCAM, MCM4, MCM7, MDM2, MECOM, MED16, MEF2D, MELTF, MET, MME, MMP28, MMP9, MN1, MNMIP1, MORC4, MPC2, MSLN, MSMB, MT1X, MT2A,
MTERF1, MTHFS, MTMR7, MUC5AC, MVD, MYBPC1, MYH11, MYH8, NALF1, NCAPD3, NCAPH, NCKIPSD, NCOA2, NCR1, NDUFS8, NENF, NES, NEUROG1, NF1, NFATC4, NFU1, NHERF4, NID2, NINJ2, NPAT,
NPL, NPRL3, NPTXR, NR0B2, NRCAM, NRN1, NSG1, NTM, NUDT7, NXPH3, OGFRL1, OGT, OMD, OPTN, OR10H3, OR10H4, OR12D1, OR12D2, OR2F1, OR2F2, OSBP2, PADI4, PAK5, PALMD, PAMR1,
PANX1, PATZ1, PCDHA5, PCDHA9, PCGF2, PCIF1, PCNX2, PDE1B, PDE4DIP, PDPR, PEG10, PERP, PGLYRP4, PHLDA3, PIDD1, PIMREG, PKP3, PLA2G1B, PLAAT3, PLEKHH3, PODNL1, POP7, POSTN, POU3F3, PPARD,
PPAT, PPP1R16B, PPP1R9A, PPP2R2B, PPP2R5C, PPP4R4, PRDM12, PRLR, PSD3, PTCD1, PTCRA, PTGER3, PTGIS, PTHLH, PTMA, PTN, PTPN18, PTPRF, RACGAP1, RANBP1, RAP1GAP, RARA, RARS2, RBMXL2, RCAN1,
RDH8, REPS1, RETREG1, RFC1, RGS7, RIPK1, RMND5B, RPS15A, RRP7A, RRP7BP, RTEL1, RTN2, S100G, S1PR5, SAP30, SCD, SCN4A, SCYL3, SEMA5A, SERPINB9, SETD1A, SEZ6L, SGCD, SH3GL3, SHTN1,
SI, SIGLEC6, SIX6, SLC11A1, SLC12A6, SLC13A3, SLC22A6, SLC22A7, SLC2A5, SLC35F6, SLC39A4, SLC4A1, SLC6A16, SLC6A2, SLC6A8, SLC7A4, SLIT2, SLN, SMARCA2, SMTN, SMURF1, SMYD3, SNRPD2, SNTA1, SNX1,
SOCS6, SOHLH2, SOX2, SPEG, SPINK1, SPOCK2, SPP1, SPRR2A, SPRR2B, SPRR2D, SPRR2E, SPRR2F, SPRR2G, SQLE, SRD5A3, SRP72, SSBP3, STAP2, STC2, SUB1, SUGCT, SULF1, SULT1B1, SUPT3H, SVEP1,
SYN2, TAC3, TBC1D1, TBXA2R, TCF3, TCF7, TCN2, TDRKH, TEX2, THBS3, THOC5, THSD4, TIAM2, TIMP3, TLL2, TMEM132A, TMEM160, TMEM176B, TMLHE, TMOD2, TNFRSF25, TNMD, TNS4, TOM1, TP63,
TPBG, TPGS2, TPSAB1, TPSB2, TRIM15, TRIO, TRMT9B, TSC22D3, TSPAN15, TTC3, TTLL5, TULP1, TULP2, TUT4, TWF1, UGT2A3, UGT2B10, UGT2B11, UGT2B15, UGT2B17, UGT2B28, UGT2B4, UGT2B7, VASH2, VEGFD,
VIPR2, VPS53, VRK3, VSIG4, WFDC8, WNT5A, XCL1, XCL2, YWHAE, ZBTB16, ZBTB25, ZMAT4, ZMYM3, ZMYND10, ZNF276, ZNF277, ZNF280B, ZNF446, ZNF473, ZNF76, ZNF771

Gene set: PMC3720736-pone.0068937.s002.xlsx-Up-regulate In P Vs H 1 5 fold-Unnamed 3
Study: PMC3720736
